minus-end-directed microtubule motor activity
Caenorhabditis elegans, Gene Ontology annotations

A motor activity that generates movement along a microtubule toward the minus end, driven by ATP hydrolysis.

Identifier: GO:0008569
Synonyms: ATP-dependent microtubule motor activity, minus-end-directed; ATP-dependent minus-end-directed microtubule motor activity; microtubule motor activity, minus-end-directed; minus-end-directed ATP-dependent microtubule motor activity
Parent terms: is a microtubule motor activity
Aspect: molecular function
Evidence codes: IBA biological aspect of ancestor; IDA direct assay; IEA electronic annotation

Genes annotated directly (4):
- che-3 (Cytoplasmic dynein 2 heavy chain 1): enables, IEA; IBA
- dhc-1 (Dynein heavy chain, cytoplasmic): enables, IEA; IBA
- dhc-3 (Dynein Heavy Chain): enables, IBA
- klp-15 (Kinesin motor domain-containing protein): enables, IDA PMID:15850386
